Phenotype: cleithrum
Species: Danio rerio
Database: ZFIN single-gene phenotypes, by affected structure or process
Description: Transversely oriented bone connecting the occipital region of the skull dorsally and pectoral girdle ventrally; appears near the end of embryogenesis.
Identifier: ZFA:0000184
Synonyms: cleithra
Parent terms: is a dermal bone; part of pectoral girdle
Aspect: zebrafish anatomy

Genes whose perturbation gives this phenotype (24):
- b3gat3 (beta-1,3-glucuronyltransferase 3 (glucuronosyltransferase I)): (decreased size) b3gat3<hi307Tg/hi307Tg> ZDB-PUB-110110-31; (malformed) b3gat3<hi307Tg/hi307Tg> ZDB-PUB-110110-31
- cfdp1 (chromatin remodeling protein CFDP1): (bone mineralization decreased process quality) AB + MO1-cfdp1 ZDB-PUB-171107-6
- edn1 (endothelin 1): (decreased length) edn1<tf216b/tf216b> ZDB-PUB-030304-18; (malformed) edn1<tf216b/tf216b> ZDB-PUB-030304-18
- enpp1 (ectonucleotide pyrophosphatase/phosphodiesterase 1): (calcified) enpp1<hu4581/hu4581> ZDB-PUB-140608-4; (nodular) enpp1<hu4581/hu4581> ZDB-PUB-121220-19
- ext2 (exostosin glycosyltransferase 2): (decreased size) ext2<to273b/to273b> ZDB-PUB-110110-31; (malformed) ext2<to273b/to273b> ZDB-PUB-110110-31
- fgf8a (fibroblast growth factor 8a): (bone mineralization decreased occurrence) fgf8a<ti282a/ti282a> ZDB-PUB-190902-20; (bone mineralization decreased occurrence) fgf8a<ti282a/+> ZDB-PUB-190902-20
- fosab (Fos proto-oncogene, AP-1 transcription factor subunit b): (decreased size) WT + CRISPR1-fosab + CRISPR2-fosab ZDB-PUB-230904-62; (decreased size) WT + MO2-fosab ZDB-PUB-230904-62
- gnptab (N-acetylglucosamine-1-phosphate transferase subunits alpha and beta): (decreased amount) WT + MO1-gnptab ZDB-PUB-150926-4
- hes4 (hes family bHLH transcription factor 4): (bone mineralization decreased process quality) her9<co66/co66> ZDB-PUB-221230-3; (composition) her9<co66/co66> ZDB-PUB-221230-3
- kat2a (lysine acetyltransferase 2A): (decreased amount) kat2a<co1007/co1007> (AB) ZDB-PUB-181115-3
- kat2b (lysine acetyltransferase 2B): (decreased amount) kat2b<co1008/co1008> (AB) ZDB-PUB-181115-3
- nomo (nodal modulator): (decreased amount) nomo<zf3106/zf3106> ZDB-PUB-181213-5; (absent) nomo<zf3106/zf3106> ZDB-PUB-181213-5
- ostn (osteocrin): (length) ostn<ncv105/ncv105> ZDB-PUB-161221-8
- panx3 (pannexin 3): (decreased distribution) WT + MO1-panx3 + MO4-tp53 ZDB-PUB-150718-4; (malformed) WT + MO1-panx3 + MO4-tp53 ZDB-PUB-150718-4
- pdlim7 (PDZ and LIM domain 7): (malformed) WT + MO4-pdlim7 ZDB-PUB-101027-1; (decreased size) WT + MO4-pdlim7 ZDB-PUB-101027-1
- prdm1a (PR domain containing 1a, with ZNF domain): (decreased amount) prdm1a<m805/m805> ZDB-PUB-230422-50; (decreased size) WT + MO2-prdm1a ZDB-PUB-060906-22; (decreased length) prdm1a<m805/m805> ZDB-PUB-230422-50
- rnf2 (ring finger protein 2): (poorly ossified) rnf2<ibl31/ibl31> ZDB-PUB-130927-13; (poorly ossified) rnf2<ibl30/ibl30> ZDB-PUB-130927-13
- slc10a7 (solute carrier family 10 member 7): (decreased size) WT + MO1-slc10a7 ZDB-PUB-180609-12
- slc35b2 (solute carrier family 35 member B2): (malformed) slc35b2<to216z/to216z> ZDB-PUB-110110-31; (decreased size) slc35b2<to216z/to216z> ZDB-PUB-110110-31
- smo (smoothened, frizzled class receptor): (hypoplastic) smo<hi1640Tg> ZDB-PUB-010814-7; (hypoplastic) smo<hi229Tg> ZDB-PUB-010814-7
- sox9b (SRY-box transcription factor 9b): (decreased size) WT + MO2-sox9b + MO3-sox9b ZDB-PUB-050209-1
- sp7 (Sp7 transcription factor): (decreased size) sp7<hu2790/hu2790> ZDB-PUB-160320-10; (decreased distribution) sp7<hu2790/hu2790> ZDB-PUB-160320-10
- stat3 (signal transducer and activator of transcription 3 (acute-phase response factor)): (bone development decreased occurrence) stat3<mdu35/mdu35> ZDB-PUB-240111-21
- tgfb3 (transforming growth factor, beta 3): (ossified) SING + MO1-tgfb3 + MO2-tgfb3 ZDB-PUB-100427-5
